Organism: Danio rerio
Source: Alliance of Genome Resources curated wild-type expression
Aspect: zebrafish anatomy

Genes expressed here (1):
- hsp90aa1.1 (heat shock protein 90 alpha family class A member 1, tandem duplicate 1): (Segmentation:14-19 somites, RNA in situ) PMID:19141670

Structure: slow muscle myoblast
A skeletal muscle myoblast that differentiates into slow muscle fibers.
Identifier: ZFA:0009368
Synonyms: slow muscle myoblasts
Parent terms: is a skeletal muscle myoblast
